Compounds and their targets, Probes & Drugs
Organism: Homo sapiens
Each line gives the genes, then the name.

SIRT5 (inhibitor; biochemical pActivity 6.54) -> compound 56 [PMID: 42143779]
SIRT6 (activator) -> forvisirvat
SIRT6 (binding agent, activator; biochemical pActivity 5.13) -> MDL-800
SIRT6 (biochemical pActivity 4.42) -> UBCS039
SIRT6 (biochemical pActivity 4.47) -> SIRT6 IN 5
SIRT6 (biochemical pActivity 5.12) -> Myristoyl Ethanolamide
SIRT6 (biochemical pActivity 5.26) -> SIRT6 activator 12q
SIRT6 (biochemical pActivity 5.26) -> MDL-811
SIRT7 (biochemical pActivity 6.49) -> SIRT7 inhibitor 97491
SIS (biochemical pActivity 4.38); GLB1 (biochemical pActivity 4.42); AGL (biochemical pActivity 5.68) -> FAGOMINE
SIS (biochemical pActivity 5.9); GAA (biochemical pActivity 4.75); AGL (biochemical pActivity 5.21) -> PD183164
SIS (biochemical pActivity 6.21); GAA (biochemical pActivity 5.19) -> PD008160
SKA (biochemical pActivity 4.2) -> ML134 Analog
SKA (biochemical pActivity 4.75); LMNA (biochemical pActivity 5.55) -> CARBADOX
SKA (biochemical pActivity 5.01); RORC (biochemical pActivity 6.18); HTT (biochemical pActivity 5.25) -> WAY-386339
SKA (biochemical pActivity 5.05) -> ML135 Analog
SKA (biochemical pActivity 5.11); RORC (biochemical pActivity 5.18) -> PD229655
SKA (biochemical pActivity 5.18) -> BRD-K92790413
SKA (biochemical pActivity 5.18); HPGD (biochemical pActivity 4.45) -> PD231101
SKA (biochemical pActivity 5.19); NOD1 (biochemical pActivity 5.37); TNF (biochemical pActivity 5.21) -> PD232142
SKA (biochemical pActivity 5.2) -> ML126 Analog
SKA (biochemical pActivity 5.31) -> PD233517
SKA (biochemical pActivity 5.34) -> PD226949
SKA (biochemical pActivity 5.35); AMPC (biochemical pActivity 6.15) -> PD225994
SKA (biochemical pActivity 5.37) -> PD096045
SKA (biochemical pActivity 5.47); MAPT (biochemical pActivity 5.25) -> PD226865
SKA (biochemical pActivity 5.49) -> ML135 Analog
SKA (biochemical pActivity 5.5); RORC (biochemical pActivity 4.55) -> PD228104
SKA (biochemical pActivity 5.54); RORC (biochemical pActivity 5.6) -> WAY-337532
SKA (biochemical pActivity 5.76) -> THIAMPHENICOL
SKA (biochemical pActivity 5.8) -> PD228224
SKA (biochemical pActivity 5.8) -> PD233401
SKA (biochemical pActivity 5.9); RORC (biochemical pActivity 5.32); FBA (biochemical pActivity 5.75) -> PD233310
SKA (biochemical pActivity 6.0); PREP (biochemical pActivity 5.01); PTGES (biochemical pActivity 5.3; cellular pActivity 5.3) -> beta-Boswellic acid
SKA (biochemical pActivity 6.23) -> PD229056
SKA (biochemical pActivity 6.36) -> PD227706
SKA (biochemical pActivity 6.6); TGR (biochemical pActivity 4.3) -> Fusidic acid (sodium salt)
SKA (biochemical pActivity 6.89); FBA (biochemical pActivity 4.5); TGR (biochemical pActivity 4.7) -> LY-195885
SKN-1 (biochemical pActivity 4.45); NR2F2 (cellular pActivity 7.65) -> Brusatol
SKN-1 (biochemical pActivity 4.62) -> NARCICLASINE
